# BL5844 (ZFC3H1)

Organism: Homo sapiens
Source: Harmonizome dataset NURSA Protein Complexes
Set type: protein complex
Association: protein-protein complex associations by identification of protein in complex recovered using IP-MS
Measurement: protein complex by immuno-precipitation followed by mass spectrometry

Genes (234):
MTREX, NAT10, MATR3, ILF3, HNRNPA1, RPL27A, DEK, MITD1, H1-1, RPL30, RBMXL1, RPS8, CUL4A, RPL4, PKM, SKIC2, DLAT, U2AF1, DDX3X, SNRPA1, SMC1A, DDX39A, FLG, PRDX1, RPLP2,
DDX5, TUBB2A, PCBP2, DDX17, HNRNPF, RPS14, TUBB6, RBM39, TRIP13, SERPINB12, HDAC1, DHX16, WDHD1, RPLP0, RPL13, NUCLEOLIN, RPL14, RPL3, DYNC1H1, API5, TUBAL3, TUBA3E, RPL19, CPSF6, NOLC1,
GPKOW, NPM1, JUP, RBM15, DIDO1, YARS1, RPS28, DENND10, CSE1L, TCOF1, RPL9, SNRNP200, RPL22, RPL11, TBL3, RPL27, NUMA1, RPL18A, EBNA1BP2, NOP2, EXOSC1, SRSF7, RPL18, ZNF516, H2AC7,
POLDIP3, RPS7, GCN1, MSH2, H2AC8, U2AF2, EXOSC4, RUVBL2, PLOD3, GTF3C4, PRDX2, RPS23, RBM27, RPS6, HNRNPK, HSPA6, DDX21, RAVER1, EFTUD2, ARID2, DHX9, FLG2, DHX15, TOP2B, NOP56,
RPL18P4, RPL28, KHDRBS1, RBM25, TOP2A, CSTA, ALYREF, RPL7A, DDX50, ELOB, PRPF4, RPL6, GAR1, IMPDH2, TARDBP, GAPDH, HP1BP3, RPS25, SMARCA4, EIF4A2, DDB1, EXOSC6, ALPI, LYZ, RPS3A,
GATAD2B, DLST, RPS27A, CACHD1, RPS3, SYMPK, TUBB3, RIF1, RPL8, HSP90AA1, S100A9, CBLL1, DCD, HCFC1, RAB1B, RPL21, CHRAC1, HSPB1, RANBP2, SRP14, ACTL6A, RPL31, RPL15, WDR3, TUBA1B,
FIP1L1, LENG8, DKC1, SF3B3, HSPA5, ACTB, MKI67, RUVBL1, VIRMA, RPS13, IGFBP3, EXOSC8, PPP1CC, HSPA1L, PBRM1, RPL17P39, DARS1, ACTBL2, NOP58, EPPK1, HRNR, LAMC1, POLR1A, SNRPD2, POLR1G,
HNRNPU, PWP2, PUF60, RPS15A, HNRNPM, H2AC18, TOP1, DHX33, WTAP, TUBB4B, ALDOA, NCCRP1, SCAF11, RRP1B, GTF3C5, CALML5, TBL1XR1, EEF1A1, VIM, HSP90AB1, NUDT21, ZFC3H1, HSPA8, CENPS, DNAJA2,
RPS2, ILF2, H2BC10, KPNB1, EXOSC10, NHP2, HNRNPR, LCN1, MMS19, DSG1, LMNA, ANXA2, HSPA1B, HMGA1, DSP, ACTC1, CDC5L, PRKDC, RPS18, MTA2, MDC1, PRPF40A, TUBB, RPLP1, RPS9,
RPS16, RPL12, RBM26, ORC1, TOP1MT, TRIM28, SMARCC2, H1-3, RPL7
